Relations of Homo sapiens CCDC180 in curated interaction databases, through Pathway Commons

CCDC180 interacts with BCL10 (IntAct/BioGRID) [PMID 24412244]; BTRC (BioGRID) [PMID 37689310]; BUB1 (IntAct/BioGRID) [PMID 24412244]; CDKN2A (IntAct/BioGRID) [PMID 24412244]; CIT (BioGRID) [PMID 31586073]; CTNNA1 (IntAct/BioGRID) [PMID 24412244]; DLC1 (IntAct/BioGRID) [PMID 24412244]; ERBB2 (IntAct/BioGRID) [PMID 24412244]; FLCN (IntAct/BioGRID) [PMID 24412244]; HERC2 (IntAct) [PMID 29426014]; HNRNPH1 (BioGRID) [PMID 26760575]; MCC (IntAct/BioGRID) [PMID 24412244]; MECOM (BioGRID) [PMID 23858473]; MLH1 (IntAct/BioGRID) [PMID 24412244]; MLH3 (IntAct/BioGRID) [PMID 24412244]; MSH2 (IntAct/BioGRID) [PMID 24412244]; MYH9 (IntAct/BioGRID) [PMID 30021884]; NRAS (IntAct/BioGRID) [PMID 24412244]; NUDCD2 (BioGRID) [PMID 32665550]; PDGFRL (IntAct/BioGRID) [PMID 24412244]; PMS2 (IntAct/BioGRID) [PMID 24412244]; PRKN (BioGRID) [PMID 35256949]; PTEN (IntAct/BioGRID) [PMID 24412244]; PTPN12 (IntAct/BioGRID) [PMID 24412244]; RB1 (IntAct/BioGRID) [PMID 24412244].
CCDC180 interacts with REST (BioGRID) [PMID 27976729]; SMAD4 (IntAct/BioGRID) [PMID 24412244]; SRC (IntAct/BioGRID) [PMID 24412244]; STK11 (IntAct/BioGRID) [PMID 24412244]; YBX1 (IntAct) [PMID 23986595].